cis-trans isomerase activity
Homo sapiens, Gene Ontology annotations

Catalysis of a reaction that interconverts cis and trans isomers. Atoms or groups are termed cis or trans to one another when they lie respectively on the same or on opposite sides of a reference plane identifiable as common among stereoisomers.

Identifier: GO:0016859
Parent terms: is a isomerase activity
Child terms with annotated genes: peptidyl-prolyl cis-trans isomerase activity (40); maleylacetoacetate isomerase activity (1); retinol isomerase activity (2)
Aspect: molecular function
Evidence codes: IMP mutant phenotype

Genes annotated directly (1):
- PIN1 (peptidylprolyl cis/trans isomerase, NIMA-interacting 1): enables, IMP PMID:25576397

Further genes annotated to more specific terms (42):
FKBP11 NKTR PPIL3 PPIAL4E FKBP9 FKBP4 AIPL1 FKBP1C FKBP1A AIP FKBP14 FKBP2 FKBP7 RPE65 PPIAL4C FKBP8 FKBP10 FKBP9P1 PPIF PPIL1 PPIAL4G DEGS1 PPIAL4A PPWD1 PPIAL4H
FKBP15 PTPA PPIB PPIH PPIE FKBP5 PPIAL4D PPIG PPIA FKBP1B PIN4 PPIAL4F FKBP3 PPIC GSTZ1 PPIL4 PPID
